Organism: Homo sapiens
Source: Harmonizome dataset GO Biological Process Annotations 2025
Set type: biological process
Association: gene-biological process associations from curated gene annotations
Measurement: association by literature curation

Genes (15):
- RD3 (RD3 regulator of GUCY2D)
- ADGRV1 (adhesion G protein-coupled receptor V1)
- GRM3 (glutamate metabotropic receptor 3)
- CCR2 (C-C motif chemokine receptor 2)
- GABBR2 (gamma-aminobutyric acid type B receptor subunit 2)
- AKAP5 (A-kinase anchoring protein 5)
- GRM2 (glutamate metabotropic receptor 2)
- MTRR (5-methyltetrahydrofolate-homocysteine methyltransferase reductase)
- GNAI3 (G protein subunit alpha i3)
- GALR1 (galanin receptor 1)
- LTB4R2 (leukotriene B4 receptor 2)
- GNAI2 (G protein subunit alpha i2)
- DRD2 (dopamine receptor D2)
- PHPT1 (phosphohistidine phosphatase 1)
- EDNRB (endothelin receptor type B)

Gene list: negative regulation of lyase activity
Any process that stops or reduces the rate of lyase activity, the catalysis of the cleavage of C-C, C-O, C-N and other bonds by other means than by hydrolysis or oxidation, or conversely adding a group to a double bond. (Gene Ontology, GO_0051350)
Link: http://amigo.geneontology.org/amigo/term/GO:0051350
